Organism: Homo sapiens
Source: ChEA3 tissue library, colon
Content: genes co-expressed with the factor in samples of this tissue

Co-expressed genes (300):
CHMP6, MTLN, PEX14, UBE2L3, PIN1, POLR2I, PEX16, SNAPC2, OTUB1, DTNBP1, MRPL43, C14orf93, AUP1, ABCC11, ADRM1, HAUS7, SYNJ2BP-COX16, ZNF691, ZNF232, CDPF1, SLC29A3, GTF3C5, ABHD8, C19orf53, BOLA3,
CCDC159, ZNF576, BLOC1S4, EMC4, RP11-196G11.1, AC241585.1, LAMTOR1, ZNF687, NDUFA12, DCAKD, CDK2AP2, COMMD7, TMEM258, DDX49, BORCS8-MEF2B, COPE, GALT, CTC-487M23.8, NELFE, RP11-77K12.1, KXD1, RBX1, TECR, IQSEC2, EXOSC3,
GARIN5A, CDK9, PIK3R2, GSS, ZBTB45P1, NAA38, REEP4, RPP25L, PCTP, PPP1R2, ANG, NDUFC2-KCTD14, TMEM143, COA4, BTD, RPH3AL, ABHD13, RNF5, CISD1, RANBP3, RAB11B, RP11-561C5.4, SPATA2L, CAAP1, THAP3,
JOSD2, LYPLA2, NPHP3-ACAD11, SLC75A1, MRPL36, NDUFA7, MIF4GD, SNU13, LRRC24, KCTD14, ORC3, WASH3P, ATAT1, STX5, COMMD5, PPP1R7, PRSS3, TMEM69, PSMD10, FKBP2, NOL7, DAD1, NBDY, ATP6AP1, MRFAP1L1,
ABHD14B, UBQLN4, NDUFB6, DNAJC17, ZNF706, OSGIN1, EXOSC5, SOX30, TRIP4, SRP54-AS1, FSAF1, TTLL4, YIPF2, GPN1, MRPL46, BOLA2, AC104532.2, MPV17, GTF2E1, HCFC1R1, RP11-849H4.2, SPA17, UBALD1, DDX20, CENPM,
RNF25, MRPL34, SH3BGRL3, FLYWCH2, AIFM2, DR1, SNX8, CYP39A1, SIRT7, F8A3, CHMP4A, TMEM187, ATP5PF, PDCL3, DHRS4, EIF2B1, RBKS, MARCHF3, CAMTA1, RP4-613B23.5, BBS1, DGUOK, TCHP, DMAC1, CIAPIN1,
BABAM1, METAP1, RP11-80H5.5, ZNF282, SNRNP40, ZFPL1, TOP3A, BFAR, C1orf210, ZNF767P, OXNAD1, CPSF4, XRCC1, RP11-20I23.3, RBM42, CLPTM1, NTHL1, RIN1, AC011513.3, ADGRF3, UBE2E2, NDUFA3, PIGF, AC245100.1, FARS2,
DFFB, ZNF226, TPST2, WDR83OS, TREX1, NDUFB10, MIEN1, PIGBOS1, PIP4K2C, CMTM7, SCAF1, TBC1D10A, GNG5, B3GAT3, DPM2, C20orf96, RABGGTA, MRPL12, ATP5MJ, CHCHD5, RP11-977G19.10, ATP5IF1, SLC35A4, ARL6IP6, PFN1,
PRPF19, ZNF606, OST4, UBL4A, METTL26, CARD19, TMSB4XP4, DPY19L2P3, C10orf95, RETREG3, PRKAR1B, GATB, PRXL2B, ANKMY1, TRABD, AL358852.1, TAPBP, NABP2, C14orf119, TM9SF1, INHCAP, TMEM230, COPS5, BRK1, RP11-371E8.4,
TICAM2, NDUFS5, TMEM134, PPDPF, CCL15-CCL14, ZFP64, MFSD8, DYNLRB1, STK16, TSTD1, SPIN2B, RAB7A, TAB1, SUGT1, ETFRF1, LXN, CYTH1, OSGEPL1, FXYD5, GOLGA7, RP11-474G23.1, MED16, TP53I13, LMAN2L, UBE2L5,
OGFOD1, DCAF6, TBC1D31, ATF1, MOSPD3, ST6GALNAC4, C2orf76, RNF146, RAD23A, NDUFB4, RPTOR, PAM16, AK8, SSH3, NDUFB11, POLD4, RBIS, TMUB1, MCEE, KDELR1, RP11-497H16.7, BIN3, CH507-9B2.1, ECD, ZNF771,
PMF1-BGLAP, COMMD3-BMI1, PBDC1, PSMD4, TSLIG1, ZNHIT6, RP5-874C20.8, DDX12P, DHRS4L2, C8orf82, SDAD1, MRPL11, TMEM11, SPRTN, INTS4, SLC25A15, LMF1, C12orf43, SGSM3, MED22, MRPL44, OGDH, ATP23, RP11-26J3.4, MCTS1

Transcription factor: ZBTB45 (zinc finger and BTB domain containing 45)
